positive regulation of protein localization to basolateral plasma membrane (GO:1904510)
Mus musculus, miEAA, GO Annotations indirect mature

microRNAs (1):
mmu-miR-343
